Organism: Mus musculus
Source: Mouse Genome Informatics, Mammalian Phenotype annotations of single-gene genotypes

Genes whose perturbation gives this phenotype (2):
- Emx2 (empty spiracles homeobox 2): Emx2<tm1Sia>/Emx2<tm1Sia> PMID:9165114
- Pax2 (paired box 2): Pax2<tm1Pgr>/Pax2<tm1Pgr> PMID:8575306; Pax2<tm1Mbu>/Pax2<tm1Mbu> PMID:10934015

Phenotype: Wolffian duct degeneration
a retrogressive impairment of function or destruction of the transient embryonic drainage tubes of the embryonic kidney (mesonephric tubules) that empty into the cloaca and later develop into the ductus deferens in the male
Identifier: MP:0009074
Synonyms: archinephric duct degeneration; ductus mesonephricus degeneration; Gartner's duct degeneration; Leydig's duct degeneration; mesonephric duct degeneration; nephric duct degeneration
Parent terms: is a abnormal Wolffian duct morphology
